DEAD
Saccharomyces cerevisiae, YeastEnrichr library Pfam Domains 2019

Set type: genes whose proteins contain a domain or belong to a family

Genes (46):
- DBP5 (ATP-dependent RNA helicase DBP5)
- PRP16 (DEAH-box RNA helicase PRP16)
- DBP2 (DEAD-box ATP-dependent RNA helicase DBP2)
- DBP6 (putative ATP-dependent RNA helicase DBP6)
- BRR2 (ATP-dependent RNA helicase BRR2)
- DHH1 (DExD/H-box ATP-dependent RNA helicase DHH1)
- DED1 (DEAD-box ATP-dependent RNA helicase DED1)
- DHR2 (RNA helicase)
- YRF1-2 (Y' element ATP-dependent helicase protein 1 copy 2)
- ECM16 (ATP-dependent RNA helicase ECM16)
- PRP28 (mRNA splicing protein PRP28)
- SKI2 (SKI complex RNA helicase subunit SKI2)
- DBP8 (ATP-dependent RNA helicase DBP8)
- DBP7 (putative ATP-dependent RNA helicase)
- DBP1 (putative DEAD-box ATP-dependent RNA helicase DBP1)
- HCA4 (RNA-dependent ATPase HCA4)
- HFM1 (DNA helicase)
- YRF1-4 (Y' element ATP-dependent helicase protein 1 copy 4)
- DRS1 (putative ATP-dependent RNA helicase)
- ROK1 (RNA-dependent ATPase ROK1)
- TIF2 (translation initiation factor eIF4A)
- SLH1 (RNA helicase)
- RRP3 (RNA-dependent ATPase RRP3)
- TIF1 (translation initiation factor eIF4A)
- YRF1-6 (Y' element ATP-dependent helicase protein 1 copy 6)
- SUB2 (ATP-dependent RNA helicase SUB2)
- MRH4 (ATP-dependent RNA helicase)
- HRQ1 (ATP-dependent 3'-5' DNA helicase)
- HAS1 (ATP-dependent RNA helicase HAS1)
- YRF1-3 (Y' element ATP-dependent helicase protein 1 copy 3)
- SGS1 (ATP-dependent DNA helicase SGS1)
- DBP10 (ATP-dependent RNA helicase DBP10)
- DBP9 (ATP-dependent DNA/RNA helicase)
- PRP43 (DEAH-box ATP-dependent RNA helicase PRP43)
- MSS116 (ATP-dependent RNA helicase)
- YRF1-8 (Y' element ATP-dependent helicase protein 1 copy 8)
- FAL1 (ATP-dependent RNA helicase FAL1)
- MAK5 (ATP-dependent RNA helicase)
- YRF1-1 (Y' element ATP-dependent helicase protein 1 copy 1)
- PRP5 (DEAD-box RNA helicase PRP5)
- DBP3 (RNA-dependent ATPase DBP3)
- MTR4 (ATP-dependent RNA helicase MTR4)
- YRF1-5 (Y' element ATP-dependent helicase protein 1 copy 5)
- SPB4 (ATP-dependent RNA helicase SPB4)
- YRF1-7 (Y' element ATP-dependent helicase protein 1 copy 7)
- PRP2 (DEAH-box RNA-dependent ATPase PRP2)
